Organism: Homo sapiens
Source: Harmonizome dataset Phosphosite Textmining Biological Term Annotations
Set type: biological term
Association: protein-biological term associations by occurrence of biological term in abstracts of publications describing phosphosite on protein
Measurement: association by text-mining

Genes (54):
KHSRP, PRKAA1, CREB1, BUB1, H3C1, SMC1A, SP1, CHUK, RAD50, RNF40, ACACA, MAPK1, ABL1, ATF1, CHEK2, MAPK14, TOPBP1, MCM3, NBN, EIF4EBP1, ESR1, DCLRE1C, APLF, CHEK1, MAPK3,
KAT5, EP300, PRPF19, COP1, XRCC4, PRKDC, H2AC13, MAP3K7, H2AX, JUN, TP53, BRCA1, NUSAP1, TP53BP1, MDM4, USP7, TERF1, RNF20, POLR2A, HIF1A, IKBKG, CDK1, RAD9A, ATM, TRIM28,
MDM2, FANCD2, NFKBIA, CDC25C

Set: atm-dependent
